Hereditary type 1 neuropathy
Homo sapiens, Enrichr library Rare Diseases GeneRIF Gene Lists

Set type: genes associated with a disease
Resource: https://www.ncbi.nlm.nih.gov/gene/about-generif

Genes (71):
TRPV4 PRDM12 REEP1 HSPB1 TP53 CYBA PRPS1 ATXN1 GDAP1 ATL3 CDK5 SPTLC2 SOD1 FAS NIPA1 SCN9A IGHMBP2 KIF1A NOS3 SRBD1 DNMT1 HFE GSTM1 HSPB8 B2M
OPA1 PDK3 LRSAM1 CYP3A4 SPTLC1 WNK1 SLC12A2 DCTN1 MPZ MT-ND4 ATL1 CCT5 MFN2 DNM1L MT-ATP6 SLC25A46 NGFR OPA4 SH3TC2 SPAST GSTT1 LITAF VCP TTR NGF
NDRG1 MAG FMR1 BSCL2 HTT ELP1 SACS DPY30 NQO1 NTRK1 GJB1 ATP7A HK1 PMP22 SPG11 ATXN8OS MT-ND6 SOD2 ATN1 RAB7A EPHX1
